GO term: AP-1 adaptor complex
Species: Drosophila melanogaster
Database: Gene Ontology annotations
Description: A heterotetrameric AP-type membrane coat adaptor complex that consists of beta1, gamma, mu1 and sigma1 subunits and links clathrin to the membrane surface of a vesicle; vesicles with AP-1-containing coats are normally found primarily in the trans-Golgi network. In at least humans, the AP-1 complex can be heterogeneric due to the existence of multiple subunit isoforms encoded by different genes (gamma1 and gamma2, mu1A and mu1B, and sigma1A, sigma1B and sigma1C).
Identifier: GO:0030121
Synonyms: HA1; HA1 clathrin adaptor
Parent terms: is a clathrin adaptor complex; part of clathrin coat of trans-Golgi network vesicle
Aspect: cellular component
Evidence codes: IBA biological aspect of ancestor; IEA electronic annotation; IMP mutant phenotype; IPI physical interaction; ISS sequence or structural similarity; NAS non-traceable author statement

Genes annotated directly (9):
- AP-1sigma (Adaptor Protein complex 1, sigma subunit): part of, NAS PMID:11598180; IMP PMID:22389401; IEA; ISS
- AP-2mu (Adaptor Protein complex 2, mu subunit): part of, NAS PMID:11598180
- AP-2alpha (Adaptor Protein complex 2, alpha subunit): part of, NAS PMID:11598180
- AP-1gamma (Adaptor Protein complex 1, gamma subunit): part of, NAS PMID:11598180; IMP PMID:22389401; IPI with AP-1mu PMID:22389401; IEA; 1 more
- AP-2sigma (Adaptor Protein complex 2, sigma subunit): part of, NAS PMID:11598180
- AP-1-2beta (Adaptor Protein complex 1/2, beta subunit): part of, NAS PMID:11598180; IBA
- Afti (Aftiphilin): part of, IBA
- VAChT (Vesicular acetylcholine transporter): part of, IBA
- AP-1mu (Adaptor Protein complex 1, mu subunit): part of, NAS PMID:11598180; IMP PMID:22389401; IPI with AP-1gamma PMID:22389401; ISS; 1 more
